GO term: imidazoleglycerol-phosphate synthase complex
Species: Escherichia coli K-12
Database: Gene Ontology annotations
Description: Complex that possesses imidazoleglycerol-phosphate synthase activity.
Identifier: GO:0009382
Synonyms: imidazoleglycerol phosphate synthase complex
Parent terms: is a transferase complex; part of cytoplasm
Aspect: cellular component
Evidence codes: IBA biological aspect of ancestor; IDA direct assay; IPI physical interaction

Genes annotated directly (2):
- hisF (imidazole glycerol phosphate synthase subunit HisF): part of, IDA PMID:8494895; IPI PMID:8494895
- hisH (imidazole glycerol phosphate synthase subunit HisH): part of, IDA PMID:8494895; IPI PMID:8494895; IBA
